# Cerebrooculofacioskeletal Syndrome 1

Organism: Homo sapiens
Source: DisGeNET, all sources
Class: Congenital Abnormality

Score 0.3 or more (4):
ERCC6, ERCC2, ERCC1, ERCC5

Score below 0.1, mostly text-mined (3):
CSH1 CSH2 ERCC3

UMLS: C0220722
